Organism: Homo sapiens
Source: Enrichr library ARCHS4 IDG Coexp
Set type: genes whose expression correlates most with the named gene across public RNA-seq samples
Resource: http://amp.pharm.mssm.edu/archs4

Genes (299):
NUP153, DNAJC13, VPS13A, CCDC85C, SF3B3, ZNF217, PRPF8, CCNY, RALGAPB, ATG4A, SRSF1, RCC1, SYNCRIP, USP32, CCDC47, SFT2D2, HNRNPU, SFPQ, CDYL, MYSM1, FXR1, TRRAP, SMG1, CHD2, ZNF24,
KMT2C, WNK1, NSD2, WDR26, NUP205, TRIM33, SUPT6H, ZFP91, ZBED6, FOXK2, RPS6KB1, CDC25A, HERC5, SERBP1, ATMIN, CEP350, STRN, RICTOR, AFF4, ROCK2, TNPO1, AP000769.1, KDM3B, CDK12, PHF13,
RANBP2, SMG7, MTFR1, HUWE1, USP7, SPOPL, SACK1B, TCF20, CDCA5, KDM2A, NCOA3, BLTP1, DICER1, QTRT2, MED13L, PDCD11, LRBA, TSPYL2, LMNB2, SCAF8, STK35, CCDC117, ATXN1L, BRD7, KPNB1,
UGGT1, TRIP12, DDX42, GOLGA4, GPD2, CPSF2, ETF1, PPP4R3A, PDZD8, SMARCD2, MAPK6, PIP5K1A, BRWD3, NOLC1, ACIN1, APPBP2, MKI67, SP1, OTULIN, MEX3C, DYRK1A, HASPIN, HDLBP, RUMY3, CHD4,
TAOK1, ZC3H11A, PSMD6, PDS5A, LRPPRC, UBR4, UBFD1, NOP14, EIF4B, KTN1, KIF23, CHD1, HNRNPA3P5, ASH1L, ALMS1, GATAD2A, GPR174, HAPSTR1, ARFGEF1, SMCR8, BRPF3, NUCKS1, SMC4, ZNF609, OPA1,
YLPM1, NR2C2, KANSL1, SETD5, PARD3, VPS13B, CCNT1, ECPAS, SETD2, BRIP1, NEMP1, ELK4, AGO2, RFWD3, ZZEF1, UBR5, USP34, RIF1, TASOR2, HEATR6, ATG2B, TRAPPC10, MAFG, UBA2, PRPF3,
TMEM64, WDFY3, SPECC1L, CHUK, PPP4R2, TM9SF3, HEATR1, CLTC, EIF4G3, CEP192, KCMF1, GOLGB1, MCM8, CREBBP, NAA50, RBM12, KHSRP, CYLD, CKAP5, USP12, RNF216, BIRC6, CNOT11, PTPN12, RBBP6,
UHMK1, GSPT1, GTF3C1, DDX3X, PIK3C2A, HECTD1, CUL3, ASXL2, PCF11, NRAS, EXOC2, SLMAP, TOMM70, OTUD4, CBL, ARHGAP35, UBTF, PHF3, EP300, KAT6A, WDHD1, TEX2, CHMP4BP1, MACF1, SPTSSB,
XPO1, UBE3C, SDE2, PHF2P2, RCC2, IQGAP1, CNOT1, PRRC2C, TOPBP1, NIPBL, GATAD2B, POLR2A, QSER1, HOXA4, NUFIP2, PRR14L, ICE1, SMCHD1, EIF3A, PRKDC, DDX6, PCNX1, BRD2, RAD21, SNRNP27,
GTF3C4, UBN2, PURB, SLAMF1, USP24, MTOR, TICRR, SLK, NSD1, BAZ1A, WWP1, ERBIN, GPATCH8, WAPL, AREL1, PTPN11, ZRANB1, CHD8, SETX, BAZ1B, ZKSCAN8, MGA, ANKHD1, PRDM4, PSME4,
PLAGL2, BRD4, ANAPC1, BPTF, PHF2, DHX9, LMNB1, RCOR1, GNA13, ATXN7, CDC73, SPEN, TPR, HIPK1, AGFG1, DDX17, TRIM37, DIDO1, RNF169, RNF17, RAD23B, AHCTF1, HNRNPL, AC015688.3, POLR1A,
BAZ2A, YBX1, CSDE1, PANK3, SMARCC1, BCAS3, NPM1P27, RLIM, OSBP, SP3, HELZ, ATP11B, PATL1, IPO7, RP11-274B21.1, NUP58, RACGAP1, AL109923.1, SFSWAP, CANX, MAML1, NFAT5, UBP1, REST

Set: TLK2 IDG kinase ARCHS4 coexpression
